Gene set: CDC42BPA
Organism: Homo sapiens
Source: Enrichr library KEA 2015
Set type: substrates of a kinase
Resource: http://amp.pharm.mssm.edu/Enrichr

Genes (10):
LIMK1, SRRM2, SRC, MYL2, CDC25B, LIMK2, MYL9, CIITA, CDC42BPA, IL1R1
